# Oxycodone Action Pathway

Organism: Homo sapiens
Source: SMPDB, Enrichment Map gene sets

Genes (30):
HTR1A, SLC6A2, KCND2, SCN1B, OPRM1, CACNA1A, KCNIP2, ATP1B1, POMC, SCN10A, CACNB1, ATP1B3, ATP1A1, ATP1A4, ATP1A3, ATP1B2, CHRNB2, DRD1, GRIN1, ADRA1A, FXYD2, PCSK2, CHRNA4, GRIN2A, GRIN3A,
ATP1B4, SLC6A4, ATP1A2, CACNA2D2, SLC6A3

Identifier: SMP0000409
